dilated cardiomyopathy 2B
Mus musculus, Alliance of Genome Resources disease annotations

A dilated cardiomyopathy that has material basis in mutation in the GATAD1 gene on chromosome 7q21.

Identifier: DOID:0110441
Synonyms: CMD2B
Parent terms: is a autosomal recessive disease; is a dilated cardiomyopathy
Evidence codes: IEA electronic annotation

Associated genes (1):
- Gatad1 (GATA zinc finger domain containing 1): implicated via orthology, IEA based on GATAD1 (Hsa)
